Organism: Saccharomyces cerevisiae S288C
Source: Alliance of Genome Resources disease annotations
Evidence codes: IEA electronic annotation

Associated genes (1):
- PEX2 (ubiquitin-protein ligase peroxin 2): implicated via orthology, IEA based on PEX2 (Hsa), Pex2 (Dme)

Disease: peroxisome biogenesis disorder 5A
A Zellweger syndrome that has material basis in homozygous mutation in the PEX2 gene on chromosome 8q21.
Identifier: DOID:0080480
Synonyms: PBD5A; Peroxisome Biogenesis Disorder 5A (Zellweger)
Parent terms: is a peroxisomal biogenesis disorder; is a Zellweger syndrome
